Gene set: Trachea-goblet cell
Species: Homo sapiens
Database: Harmonizome dataset Tabula Sapiens Gene-Cell Associations
Description: goblet cell from trachea associated with CL_0000160 (Tabula Sapiens)
Set type: cell type
Association: gene-cell type associations by differential expression of gene across cell types
Measurement: gene expression by RNA-seq

Genes (100):
MUC5B, BPIFB2, CLDN22, SCGB3A1, AGR2, LCN2, CP, CEACAM6, MSLN, GALNT6, MIA, WFDC2, GLYATL2, MUC16, BPIFB1, SLPI, SLC12A2, NKX3-1, FCGBP, MSMB, TCN1, VMO1, SLC26A2, GOLM1, TFF3,
LOXL4, VSTM2L, FUT2, CACNA1E, CXCL17, SLC4A11, TMC5, MUC1, SMIM33, LTF, KRT7, BPIFB6, S100P, LINGO4, KRT81, GMDS, ALDH1A3, HMGB3, GALE, PIGR, PROM1, FUT6, GALNT5, ALCAM, PRPS2,
LMO7, ANKRD36C, ITGB8, TPM1, AQP5, BACE2, EPS8L1, TMPRSS5, ABCA3, RARRES1, SLITRK5, HACD1, ZG16B, NRL, FITM1, LAMP3, EHHADH, GCNT3, PSCA, ARFGEF3, RNF152, ITGB1BP2, KHK, ST3GAL4, AMY2B,
AGMAT, CSTB, EEF1A2, MACC1, RAB11FIP3, PTGES3L, CHPF, ENPP3, CEL, SLC25A4, GATM, ASRGL1, FBN2, LAPTM4B, S100A2, MMP15, TNNT2, ADGRF1, SLC16A9, ERP27, HOMER2, GHRL, BAMBI, POPDC1, PBLD
